RP3-523K23.2
Homo sapiens, miEAA, NPInter mature

microRNAs (3):
- hsa-miR-106a-3p
- hsa-miR-493-5p
- hsa-miR-876-5p
